Organism: Homo sapiens
Source: Rat Genome Database disease ontology annotations
Evidence codes: EXP inferred from experiment; IAGP association of genotype and phenotype; ISS sequence or structural similarity

Genes annotated directly (2):
- ALDH4A1 (aldehyde dehydrogenase 4 family member A1): EXP from CTD PMID:25641190; IAGP from ClinVar; IAGP from OMIM; 7 more
- LOC120893116: IAGP from ClinVar PMID:25741868

Disease: hyperprolinemia type 2
A hyperprolinemia that has material basis in homozygous or compound heterozygous mutation in the pyrroline-5-carboxylate dehydrogenase gene on chromosome 1p36.
Identifier: DOID:0080543
Synonyms: 1 alpha pyrroline-5-carboxylate dehydrogenase deficiency; 1-pyrroline-5-carboxylate dehydrogenase deficiency; deficiency of pyrroline-5-carboxylate reductase; HPII; hyperprolinemia type II; HYRPRO2
Parent terms: is a autosomal recessive disease; is a hyperprolinemia
